# CCT7

Organism: Homo sapiens
Source: miEAA, NPInter precursor

microRNAs (2):
hsa-mir-1260b hsa-mir-598
